Organism: Mus musculus
Source: Alliance of Genome Resources disease annotations
Evidence codes: IEA electronic annotation

Associated genes (2):
- Grb7 (growth factor receptor bound protein 7): marker via orthology, IEA based on GRB7 (Hsa)
- Nod2 (nucleotide-binding oligomerization domain containing 2): implicated via orthology, IEA based on NOD2 (Hsa)

Disease: gastrointestinal carcinoma
A gastrointestinal system cancer that has material basis in epithelial cells.
Identifier: DOID:0050922
Synonyms: digestive system carcinoma
Parent terms: is a carcinoma; is a gastrointestinal system cancer
